Organism: Homo sapiens
Source: Harmonizome
Sets of proteins targeted by drugs by data aggregation

HEXAFLUORENIUM: BCHE
ERGOCALCIFEROL: VDR, NFE2L2, EHMT2, AR
TIBOLONE: ESR1, NFE2L2, AR
BM221: C5AR1
BI-3802: BCL6
OMACETAXINE: BCR, ABL1
LCL161: BIRC6, NAIP, BIRC2, BIRC3, XIAP
SELEPRESSIN: AVPR1A
SALMETEROL: ADRB2, ADRB1, AR
MILNACIPRAN: MDGA2, SLC6A2, SLC6A4, BDNF, HTR1A, ADRA2A
RAD-140: AR
CL316243: ADRB3
AROMOLINE: RAD52, ATXN2
IMR-1: NOTCH1
KT-333: STAT3
BUPIRIMATE: NFE2L2, AR
  A member of the class of aminopyrimidines that is 2-ethylaminopyrimidine carrying methyl, butyl and dimethylaminosulfooxy substituents at posiitons 4, 5 and 6 respectively. (Chemical Entities of Biological Interest Ontology, CHEBI_81952)
Z-LEHD-FMK: CASP9
ZILURGISERTIB: BMPR1B, BMPR1A, ACVRL1, TGFBR1, ACVR1
HEPTACHLOR: CXCL8, ATM, CYP3A4
  A cyclodiene organochlorine insecticide that is 3a,4,7,7a-tetrahydro-1H-4,7-methanoindene substituted by chlorine atoms at positions 1, 4, 5, 6, 7, 8 and 8. (Chemical Entities of Biological Interest Ontology, CHEBI_34785)
CP105696: LTB4R
BW284C51: ACHE
XD1: BRD4, KDM4E, IDH1, KDM4A, GMNN
ARANIDIPINE: AR
BAY-299: BRD1, TAF1
ML221: APLNR
ZANZALINTINIB: MERTK, AXL, MET
TETRANITROMETHANE: ALDH1A1, NFE2L2
  An organonitrogen compound that has formula CN4O8. (Chemical Entities of Biological Interest Ontology, CHEBI_82372)
NALED: PPARG, VDR, NFE2L2, AR
  A dialkyl phosphate that has formula C4H7Br2Cl2O4P. (Chemical Entities of Biological Interest Ontology, CHEBI_38729)
L779450: RAF1, BRAF
KALLIDIN: BDKRB2, BDKRB1
  A peptide that has formula C56H85N17O12. (Chemical Entities of Biological Interest Ontology, CHEBI_6102)

Collection: DGIdb Drug Targets 2026
